nucleic acid phosphodiester bond hydrolysis (GO:0090305)
Danio rerio, FishEnrichr library GO Biological Process 2018

Set type: genes annotated to a Gene Ontology biological process

Genes (18):
ercc2 xpa dicer1 dnase1l4 edc4 LOC103910196 fan1 eri1 edc3 endog dcp1b ercc3 exog dnase1 dcp1a rad50 dnase1l1l dnase1l1
